Panel: G2P Skin panel (part 3 of 3)
Species: Homo sapiens
Database: Gene2Phenotype (EMBL-EBI)

Genes, continued:
- NOD2: NOD2-related granulomatous synovitis with uveitis (definitive, monoallelic autosomal, gain of function) PMID:11528384
- NOTCH1 (notch receptor 1): NOTCH1-related Adams-Oliver syndrome (definitive, monoallelic autosomal, undetermined) PMID:25132448
- NOTCH3: NOTCH3-related infantile myofibromatosis (limited, monoallelic autosomal, gain of function) PMID:23731542; NOTCH3-related cerebral arteiopathy with subcortical infarcts and leukencephalopathy (definitive, monoallelic autosomal, gain of function) PMID:8878478
- NPR2: NPR2-related acromesomelic dysplasia Maroteaux type (definitive, biallelic autosomal, loss of function) PMID:15146390
- NR0B1: NR0B1-related adrenal hypoplasia, congenital (definitive, monoallelic X hemizygous, loss of function) PMID:7990958
- NSD1: NSD1-related Sotos syndrome (definitive, monoallelic autosomal, loss of function) PMID:12525543; NSD1-related Beckwith-Wiedemann syndrome (definitive, monoallelic autosomal, undetermined)
- NSDHL: NSDHL-related CK syndrome (definitive, monoallelic X hemizygous, loss of function) PMID:19842190; NSDHL-related congenital hemidysplasia with ichthyosiform erythroderma and limb defects (definitive, monoallelic X heterozygous, loss of function) PMID:10710235
- NTRK1: NTRK1-related congenital insensitivity to pain with anhidrosis (definitive, biallelic autosomal, loss of function) PMID:10233776
- OCA2: OCA2-related oculocutaneous albinism (definitive, biallelic autosomal, loss of function) PMID:7920637
- OCRL: OCRL-related Lowe oculocerebrorenal syndrome (definitive, monoallelic X hemizygous, loss of function) PMID:9632163
- OFD1: OFD1-related Simpson-Golabi-Behmel syndrome (limited, monoallelic X hemizygous, loss of function) PMID:16783569
- PADI3: PADI3-related uncombable hair syndrome (strong, biallelic autosomal, undetermined) PMID:28087452
- PAH: PAH-related non-phenylketonuria hyperphenylalaninemia (definitive, biallelic autosomal, loss of function) PMID:1301201
- PAX3: PAX3-related Waardenburg syndrome (definitive, monoallelic autosomal, loss of function) PMID:1887852
- PCCA: PCCA-related propionic acidemia (definitive, biallelic autosomal, loss of function) PMID:10820128
- PCCB: PCCB-related propionic acidemia (definitive, biallelic autosomal, loss of function)
- PCGF2: PCGF2-related craniofacial neurological cardiovascular and skeletal features (Turnpenny-Fry syndrome) (strong, monoallelic autosomal, gain of function) PMID:30526864
- PDCD10: PDCD10-related cerebral cavernous malformations (definitive, monoallelic autosomal, loss of function) PMID:15543491
- PDGFRB: PDGFRB-related familial infantile myofibromatosis (definitive, monoallelic autosomal, gain of function) PMID:23731542; PDGFRB-related myofibromatosis, infantile (definitive, monoallelic autosomal, undetermined) PMID:23731537; PDGFRB-related hereditary progressive mucinous histiocytosis (limited, monoallelic autosomal, undetermined) PMID:33301597; PDGFRB-related premature aging syndrome, Penttinen type (definitive, monoallelic autosomal, gain of function) PMID:26279204
- PEPD: PEPD-related prolidase deficiency (definitive, biallelic autosomal, loss of function) PMID:1972707
- PERP: PERP-related Olmsted syndrome (strong, monoallelic autosomal, undetermined) PMID:31361044; PERP-related erythrokeratodermia variabilis et progressiva (moderate, biallelic autosomal, undetermined) PMID:31898316
- PEX1: PEX1-related peroxisome biogenesis disorder (definitive, biallelic autosomal, loss of function) PMID:9398847; PEX1-related Heimler syndrome (strong, biallelic autosomal, undetermined) PMID:26387595
- PEX2: PEX2-related peroxisome biogenesis disorder 5A (Zellweger)  (definitive, biallelic autosomal, loss of function) PMID:10528859
- PEX26: PEX26-related Zellweger syndrome (definitive, biallelic autosomal, loss of function) PMID:12851857
- PEX6 (peroxisomal biogenesis factor 6): PEX6-related Heimler syndrome 2 (moderate, biallelic autosomal, undetermined) PMID:29676688
- PEX7: PEX7-related peroxisome biogenesis disorder complementation group 11 (definitive, biallelic autosomal, loss of function) PMID:12325024
- PGM3: PGM3-related immunodeficiency (definitive, biallelic autosomal, loss of function) PMID:24931394
- PHGDH: PHGDH-related Neu-Laxova syndrome (moderate, biallelic autosomal, undetermined) PMID:24836451
- PHYH: PHYH-related Refsum disease (definitive, biallelic autosomal, loss of function) PMID:9326939
- PI4K2A: PI4K2A-related metabolic cutis laxa (limited, biallelic autosomal, undetermined) PMID:32418222
- PIGL: PIGL-related coloboma, congenital heart disease, ichthyosiform dermatosis, impaired intellectual development, and ear anomalies syndrome (CHIME) (definitive, biallelic autosomal, loss of function) PMID:22444671
- PKP1 (plakophilin 1): PKP1-related ectodermal dysplasia and skin fragility (McGrath syndrome) (definitive, biallelic autosomal, loss of function) PMID:22309335
- PLCD1: PLCD1-related nail disorder, nonsyndromic congenital (leukonychia) (limited, monoallelic autosomal, undetermined) PMID:31082376; PLCD1-related familial multiple pilomatricomas (limited, monoallelic autosomal, undetermined) PMID:32795530
- PLCG2: PLCG2-related autoinflammation, antibody deficiency, and immune dysregulation syndrome (limited, monoallelic autosomal, undetermined) PMID:23000145
- PLEC: PLEC-related epidermolysis bullosa simplex and limb-girdle muscular dystrophy (strong, biallelic autosomal, loss of function) PMID:8696340; PLEC-related epidermolysis Bullosa Simplex (Ogna) (strong, monoallelic autosomal, undetermined) PMID:11851880
- PLOD1: PLOD1-related Ehlers-Danlos syndrome, kyphoscoliotic type (definitive, biallelic autosomal, loss of function) PMID:8163671
- PLOD3: PLOD3-related lysyl hydroxylase 3 deficiency (limited, biallelic autosomal, loss of function) PMID:18834968
- PMM2: PMM2-related congenital disorder of glycosylation (definitive, biallelic autosomal, loss of function) PMID:11916319
- PMS2: PMS2-related constitutional mismatch repair deficiency syndrome (CMMRD) (definitive, biallelic autosomal, loss of function) PMID:26318770; PMS2-related Lynch syndrome (definitive, monoallelic autosomal, loss of function) PMID:15887124
- PMVK (phosphomevalonate kinase): PMVK-related porokeratosis, multiple types (definitive, monoallelic autosomal, undetermined) PMID:30942823
- POC1A: POC1A-related short stature, onychodysplasia, facial dysmorphism, and hypotrichosis (SOFT syndrome) (strong, biallelic autosomal, loss of function) PMID:22840363
- POFUT1: POFUT1-related Dowling-Degos disease (strong, monoallelic autosomal, undetermined) PMID:25229252
- POGLUT1: POGLUT1-related Dowling-Degos disease (strong, monoallelic autosomal, undetermined) PMID:30414910
- POLA1: POLA1-related pigmentary disorder, reticulate, with systemic manifestations (definitive, monoallelic X hemizygous, loss of function) PMID:27019277
- POLH (DNA polymerase eta): POLH-related xeroderma pigmentosum, variant type (definitive, biallelic autosomal, loss of function) PMID:10385124
- POLR3A: POLR3A-related Wiedemann Rautenstrauch syndrome (definitive, biallelic autosomal, loss of function) PMID:22036171
- PPARG: PPARG-related acanthosis nigricans with insulin resistance syndrome and hypertension (definitive, monoallelic autosomal, dominant negative) PMID:10622252; PPARG-related lipodystrophy, familial partial  (definitive, monoallelic autosomal, dominant negative) PMID:10622252
- PRKAR1A: PRKAR1A-related acrodysostosis (definitive, monoallelic autosomal, gain of function) PMID:21651393; PRKAR1A-related Carney complex (definitive, monoallelic autosomal, loss of function) PMID:15371594
- PSTPIP1: PSTPIP1-related pyogenic sterile arthritis, pyoderma gangrenosum, and acne (definitive, monoallelic autosomal, dominant negative) PMID:11971877
- PTCH1 (patched 1): PTCH1-related Gorlin syndrome (basal cell nevus syndrome) (definitive, monoallelic autosomal, loss of function) PMID:22572734
- PTCH2: PTCH2-related Gorlin syndrome (limited, monoallelic autosomal, loss of function) PMID:9931336
- PTEN: PTEN-related Proteus syndrome (definitive, monoallelic autosomal, loss of function) PMID:12471211; PTEN-related Lhermitte-Duclos disease (definitive, monoallelic autosomal, loss of function) PMID:9832032
- PTPN11: PTPN11-related Noonan syndrome with multiple lentigines (definitive, monoallelic autosomal, undetermined) PMID:27484170; PTPN11-related Noonan syndrome (definitive, monoallelic autosomal, gain of function) PMID:12161469
- PYCR1: PYCR1-related cutis laxa (de Barsy syndrome) (strong, biallelic autosomal, undetermined) PMID:19648921
- RAB27A: RAB27A-related Griscelli syndrome (definitive, biallelic autosomal, loss of function) PMID:12058346
- RAG1 (recombination activating 1): RAG1-related Omenn syndrome (definitive, biallelic autosomal, loss of function) PMID:9630231
- RAG2: RAG2-related Omenn syndrome (definitive, biallelic autosomal, loss of function) PMID:9630231
- RBPJ: RBPJ-related Adams-Oliver syndrome (strong, monoallelic autosomal, undetermined) PMID:22883147
- RECQL4: RECQL4-related Baller-Gerold syndrome (definitive, biallelic autosomal, loss of function) PMID:12952869
- RET (ret proto-oncogene): RET-related renal agenesis (limited, biallelic autosomal, loss of function); RET-related multiple endocrine neoplasia IIB (definitive, monoallelic autosomal, gain of function) PMID:11788682; RET-related medullary thyroid carcinoma (definitive, monoallelic autosomal, undetermined) PMID:10323403; RET-related multiple endocrine neoplasia IIA (definitive, monoallelic autosomal, gain of function) PMID:15292360; 1 more
- RHBDF2: RHBDF2-related tylosis with esophageal cancer (definitive, monoallelic autosomal, gain of function) PMID:22638770
- RHOH: RHOH-related epidermodysplasia verruciformis, susceptibility to (limited, biallelic autosomal, undetermined)
- RIPK4: RIPK4-related popliteal pterygium syndrome, lethal type (definitive, biallelic autosomal, loss of function) PMID:15264293
- RIT1: RIT1-related Noonan syndrome (definitive, monoallelic autosomal, gain of function) PMID:30681346
- RMRP: RMRP-related cartilage-hair hypoplasia (definitive, biallelic autosomal, loss of function)
- RNU12: RNU12-related CDAGS syndrome (limited, biallelic autosomal, undetermined) PMID:34085356
- RPL21: RPL21-related hypotrichosis  (strong, monoallelic autosomal, undetermined) PMID:21412954
- RPS6KA3: RPS6KA3-related Coffin-Lowry syndrome (definitive, monoallelic X heterozygous, loss of function) PMID:8955270
- RRAS2: RRAS2-related Noonan syndrome (definitive, monoallelic autosomal, gain of function) PMID:31130282
- RTEL1: RTEL1-related dyskeratosis congenita (moderate, monoallelic autosomal, loss of function) PMID:23329068; RTEL1-related dyskeratosis congenita (definitive, biallelic autosomal, loss of function) PMID:23329068
- SACK1G: FAM83G-related palmoplantar keratoderma with exuberant scalp hair (limited, biallelic autosomal, undetermined) PMID:29138053
- SCN9A: SCN9A-related erythromelalgia, primary (definitive, monoallelic autosomal, gain of function) PMID:14985375
- SDHB: SDHB-related gastrointestinal stromal tumor (definitive, monoallelic autosomal, loss of function) PMID:11505412; SDHB-related paraganglioma and gastric stromal sarcoma (definitive, monoallelic autosomal, loss of function) PMID:15383933; SDHB-related pheochromocytoma (definitive, monoallelic autosomal, gain of function) PMID:12000816
- SDHD: SDHD-related carcinoid tumors, intestinal (limited, monoallelic autosomal, undetermined) PMID:12007193; SDHD-related paragangliomas with or without deafness (definitive, monoallelic autosomal, loss of function) PMID:11391796; SDHD-related pheochromocytoma (definitive, monoallelic autosomal, gain of function) PMID:11156372
- SDR9C7: SDR9C7-related ichthyosis, congenital (moderate, biallelic autosomal, undetermined) PMID:28173123
- SERPINA12 (serpin family A member 12): SERPINA12-related non-mutilating, diffuse palmoplantar keratoderma (limited, biallelic autosomal, undetermined) PMID:32247861
- SERPINB7: SERPINB7-related palmoplantar keratoderma, Nagashima type (definitive, biallelic autosomal, undetermined) PMID:33362511
- SERPINB8: SERPINB8-related peeling skin syndrome (limited, biallelic autosomal, undetermined) PMID:27476651
- SGSH: SGSH-related mucopolysaccharidosis (definitive, biallelic autosomal, loss of function)
- SLC17A5: SLC17A5-related Salla disease (definitive, biallelic autosomal, loss of function) PMID:10581036
- SLC24A5: SLC24A5-related albinism, oculocutaneous (definitive, biallelic autosomal, loss of function) PMID:23364476
- SLC25A24: SLC25A24-related hypertrichosis, progeroid appearance, and mitochondrial dysfunction (Gorlin-Chaudhry-Moss syndrome ) (definitive, monoallelic autosomal, undetermined) PMID:29100094
- SLC2A10: SLC2A10-related arterial tortuosity syndrome (definitive, biallelic autosomal, loss of function) PMID:16550171
- SLC2A2: SLC2A2-related Fanconi-Bickel syndrome (definitive, biallelic autosomal, loss of function) PMID:9354798
- SLC37A4: SLC37A4-related glycogen storage disease (definitive, biallelic autosomal, loss of function) PMID:9428641
- SLC39A4 (solute carrier family 39 member 4): SLC39A4-related acrodermatitis enteropathica, zinc deficiency type (definitive, biallelic autosomal, loss of function) PMID:12068297
- SLC40A1: SLC40A1-related haemochromatosis (definitive, biallelic autosomal, loss of function) PMID:11431687
- SLC45A2 (solute carrier family 45 member 2): SLC45A2-related albinism, oculocutaneous (definitive, biallelic autosomal, loss of function) PMID:11574907
- SLC6A19: SLC6A19-related Hartnup disease (definitive, biallelic autosomal, loss of function) PMID:15286787
- SLCO2A1: SLCO2A1-related hypertrophic osteoarthropathy, primary (definitive, biallelic autosomal, undetermined) PMID:33308032
- SLURP1: SLURP1-related palmoplantar keratoderma transgrediens (Mal de Meleda) (definitive, biallelic autosomal, loss of function) PMID:11285253
- SMAD4: SMAD4-related Myhre syndrome (definitive, monoallelic autosomal, gain of function) PMID:28406602; SMAD4-related juvenile polyposis/hereditary hemorrhagic telangiectasia syndrome (definitive, monoallelic autosomal, loss of function) PMID:26572829
- SMARCA2: SMARCA2-related Nicolaides-Baraitser syndrome (definitive, monoallelic autosomal, undetermined) PMID:22366787
- SMARCAD1: SMARCAD1-related Huriez syndrome (moderate, monoallelic autosomal, undetermined) PMID:29409814
- SMARCAL1: SMARCAL1-related Schimke immunoosseous dysplasia (definitive, biallelic autosomal, loss of function) PMID:11799392
- SMARCB1: SMARCB1-related Coffin-Siris syndrome (definitive, monoallelic autosomal, undetermined) PMID:22426308
- SMPD1: SMPD1-related Niemann-Pick disease (definitive, biallelic autosomal, loss of function) PMID:1301192
- SNAI2: SNAI2-related Waardenburg syndrome (strong, biallelic autosomal, loss of function) PMID:12444107; SNAI2-related piebaldism (definitive, monoallelic autosomal, loss of function) PMID:12955764
- SNAP29: SNAP29-related cerebral dysgenesis, neuropathy, ichthyosis, and palmoplantar keratoderma syndrome (CEDNIK syndrome) (strong, biallelic autosomal, loss of function) PMID:15968592
- SNRPN: SNRPN-related Prader-Willi syndrome (definitive, monoallelic autosomal, loss of function) PMID:8723064
- SNX3: SNX3-related microphthalmia syndromic (limited, monoallelic autosomal, loss of function) PMID:12471201
- SOS2: SOS2-related Noonan syndrome (definitive, monoallelic autosomal, undetermined) PMID:32788663
- SOX10: SOX10-related peripheral demyelinating neuropathy, central dysmyelinating leukodystrophy, waardenburg syndrome, and hirschsprung disease (definitive, monoallelic autosomal, dominant negative) PMID:19764030; SOX10-related Yemenite deaf-blind hypopigmentation syndrome (definitive, monoallelic autosomal, undetermined); SOX10-related Waardenburg syndrome (definitive, monoallelic autosomal, loss of function) PMID:8911608
- SOX18: SOX18-related hypotrichosis-lymphoedema-telangiectasia syndrome (definitive, biallelic autosomal, undetermined) PMID:12740761
- SPINK5: SPINK5-related Netherton syndrome (definitive, biallelic autosomal, loss of function) PMID:10835624
- SREBF1 (sterol regulatory element binding transcription factor 1): SREBF1-related mucoepithelial dysplasia, hereditary (moderate, monoallelic autosomal, undetermined) PMID:33253727; SREBF1-related ichthyosis, follicular, with atrichia and photophobia syndrome (moderate, monoallelic autosomal, undetermined) PMID:32497488
- STAMBP: STAMBP-related microcephaly-capillary malformation syndrome (definitive, biallelic autosomal, loss of function) PMID:23542699
- STAT1: STAT1-related immunodeficiency (limited, biallelic autosomal, undetermined) PMID:27114460
- STIM1: STIM1-related Stormorken syndrome (definitive, monoallelic autosomal, undetermined) PMID:30243034
- STK11: STK11-related pancreatic cancer (definitive, monoallelic autosomal, loss of function) PMID:8439212
- STS: STS-related ichthyosis (definitive, monoallelic X hemizygous, loss of function) PMID:3032454
- SUFU: SUFU-related Basal cell nevus syndrome 2 (strong, monoallelic autosomal, undetermined) PMID:26677003
- SULT2B1: SULT2B1-related ichthyosis, congenital (strong, biallelic autosomal, undetermined) PMID:28575648
- SUMF1: SUMF1-related multiple sulfatase deficiency (definitive, biallelic autosomal, loss of function) PMID:12757706
- TALDO1: TALDO1-related transaldolase deficiency (definitive, biallelic autosomal, loss of function) PMID:11283793
- TAP1: TAP1-related bare lymphocyte syndrome  (strong, biallelic autosomal, loss of function) PMID:10074494
- TAT: TAT-related tyrosinemia (definitive, biallelic autosomal, loss of function) PMID:1357662
- TCHH: TCHH-related uncombable hair syndrome (limited, biallelic autosomal, undetermined) PMID:27866708
- TEK: TEK-related venous malformations, multiple cutaneous and mucosal (definitive, monoallelic autosomal, gain of function) PMID:10369874
- TERC: TERC-related dyskeratosis congenita (definitive, monoallelic autosomal, loss of function) PMID:12090986
- TFR2: TFR2-related haemochromatosis (definitive, biallelic autosomal, loss of function) PMID:10802645
- TGFBR1: TGFBR1-related multiple self-healing squamous epithelioma (definitive, monoallelic autosomal, loss of function) PMID:21358634
- TGFBR2: TGFBR2-related Loeys-Dietz syndrome (definitive, monoallelic autosomal, loss of function)
- TGM1: TGM1-related congenital ichthyosis  (definitive, biallelic autosomal, loss of function) PMID:7824952
- TGM3: TGM3-related uncombable hair syndrome 2 (limited, biallelic autosomal, undetermined) PMID:27866708
- TGM5: TGM5-related peeling skin syndrome, acral type (definitive, biallelic autosomal, loss of function) PMID:16380904
- TKFC: TKFC-related hypotrichosis with loose anagen syndrome (limited, biallelic autosomal, undetermined) PMID:32790068
- TMC6: TMC6-related epidermodysplasia verruciformis (definitive, biallelic autosomal, loss of function) PMID:12426567
- TMC8: TMC8-related epidermodysplasia verruciformis (definitive, biallelic autosomal, loss of function) PMID:12426567
- TNFRSF1A: TNFRSF1A-related periodic fever, familial (definitive, monoallelic autosomal, undetermined) PMID:10199409
- TNXB (tenascin XB): TNXB-related Ehlers-Danlos syndrome classic-like (definitive, biallelic autosomal, loss of function) PMID:11642233
- TP63: TP63-related ectrodactyly, ectodermal dysplasia, and cleft lip/palate syndrome (definitive, monoallelic autosomal, loss of function) PMID:10839977; TP63-related ectodermal dysplasia Rapp-Hodgkin type (definitive, monoallelic autosomal, undetermined) PMID:11528512; TP63-related Rapp-Hodgkin syndrome (definitive, monoallelic autosomal, dominant negative) PMID:12939657; TP63-related ADULT syndrome (definitive, monoallelic autosomal, undetermined) PMID:11528512
- TRAF7: TRAF7-related developmental delay congenital anomalies and dysmorphic features (strong, monoallelic autosomal, undetermined) PMID:29961569
- TRIM37: TRIM37-related mulibrey nanism  (definitive, biallelic autosomal, loss of function)
- TRPM4: TRPM4-related erythrokeratodermiavariabilis et progressiva (moderate, monoallelic autosomal, undetermined) PMID:30528822
- TRPS1: TRPS1-related trichorhinopharangeal syndrome (definitive, monoallelic autosomal, loss of function) PMID:10615131
- TRPV3 (transient receptor potential cation channel subfamily V member 3): TRPV3-related palmoplantar keratoderma, nonepidermolytic, focal (limited, monoallelic autosomal, undetermined) PMID:25285920
- TSC1: TSC1-related tuberous sclerosis (definitive, monoallelic autosomal, loss of function) PMID:18830229
- TSC2: TSC2-related tuberous sclerosis (definitive, monoallelic autosomal, loss of function) PMID:7581393
- TTPA: TTPA-related vitamin E, familial isolated deficiency of (definitive, biallelic autosomal, loss of function) PMID:7719340
- TUFT1 (tuftelin 1): TUFT1-related woolly hair and superficial skin fragility (limited, biallelic autosomal, undetermined) PMID:36689522
- TWIST2: TWIST2-related ablepharon-macrostomia syndrome (definitive, monoallelic autosomal, dominant negative) PMID:26119818
- TYR (tyrosinase): TYR-related oculocutaneous albinism (definitive, biallelic autosomal, loss of function) PMID:2511845
- TYRP1: TYRP1-related oculocutaneous albinism (definitive, biallelic autosomal, loss of function) PMID:19533799
- UBA2: UBA2-related congenital anomalies with or without aplasia cutis congenita and ectrodactyly and variable developmental delay (strong, monoallelic autosomal, loss of function) PMID:28110515
- UBE3A: UBE3A-related Angelman syndrome (definitive, monoallelic autosomal, loss of function) PMID:1338769
- UBR1 (ubiquitin protein ligase E3 component n-recognin 1): UBR1-related Johanson-Blizzard syndrome (definitive, biallelic autosomal, loss of function) PMID:16311597
- UROS (uroporphyrinogen III synthase): UROS-related congenital erythropoietic porphyria (definitive, biallelic autosomal, loss of function) PMID:8946173
- USB1: USB1-related poikiloderma with neutropenia (definitive, biallelic autosomal, loss of function) PMID:25044170
- VDR: VDR-related rickets vitamin D-dependent (definitive, biallelic autosomal, loss of function) PMID:8961271
- VHL: VHL-related von Hippel-Lindau syndrome (definitive, monoallelic autosomal, loss of function) PMID:10533030; VHL-related pheochromocytoma (definitive, monoallelic autosomal, gain of function) PMID:11519521
- VPS33B: VPS33B-related keratoderma-ichthyosis-deafness syndrome (moderate, biallelic autosomal, undetermined) PMID:28017832
- WDR19: WDR19-related cranioectodermal dysplasia (definitive, biallelic autosomal, loss of function) PMID:22019273
- WDR35: WDR35-related cranioectodermal dysplasia (definitive, biallelic autosomal, loss of function) PMID:20817137
- WNK1: WNK1-related neuropathy, hereditary sensory and autonomic (definitive, biallelic autosomal, loss of function) PMID:15060842
- WRN: WRN-related Werner syndrome (definitive, biallelic autosomal, loss of function) PMID:8602509
- XPA: XPA-related xeroderma pigmentosum (definitive, biallelic autosomal, loss of function) PMID:2234061
- XPC: XPC-related xeroderma pigmentosum (definitive, biallelic autosomal, loss of function) PMID:8298653
- ZMPSTE24: ZMPSTE24-related lethal restrictive dermopathy (definitive, biallelic autosomal, loss of function) PMID:12913070
- ZNF750: ZNF750-related seborrhea-like dermatitis with psoriasiform elements (strong, monoallelic autosomal, loss of function) PMID:16751772
